Organism: Homo sapiens
Source: Enrichr library CCLE Proteomics 2020
Set type: proteins with high abundance in a cell line or tissue by mass spectrometry
Resource: https://portals.broadinstitute.org/ccle

Genes (384):
ACE, KLK8, TLR7, RAB4A, TMED3, MTARC1, NDUFA6, A2ML1, DENND2D, SGPP1, REX1BD, JDP2, GAN, EFCAB14, TPCN2, HBP1, GFAP, IQGAP1, AGO3, CREBZF, AP1M2, TMEM184A, KCNN4, THSD7A, KIAA0319,
CCDC120, CYBRD1, SGSH, PCMTD1, ABCG2, QTMAN, BICD2, NUDT19, OPA3, RIOK3, DHX35, CYP1A1, AGL, ASB7, PCSK5, ACOT4, EYA1, FUT1, GPX2, SPRR1A, NAXD, ITGAX, MIOS, LYPD3, MICALL1,
CLCA2, KMT5A, SH3YL1, CDC50B, FRY, LLGL2, PLXNB1, CCDC141, PHYHIPL, CAPN8, WWC1, CYP3A7, ZDHHC7, OSBP2, ABCC2, HSPB7, XIRP1, SLC30A6, CLSTN2, BMF, DUSP14, ZER1, CLMB, SETD3, PDE4DIP,
PYGO2, GALNT6, ALDH5A1, SLC44A2, ZSCAN12, PLEKHF1, MYH14, PTP4A1, SNCB, GYS1, CHID1, PEX10, CBR4, EEIG2, ZSCAN18, STARD10, SHC3, SLC25A26, CDC42BPG, ZNF445, TM9SF1, RHBDD3, SLC9D1, F11R, RNF19A,
IRF6, GPX8, EXOC7, ATP10A, NPTN, ATPAF1, PNKP, TRIM29, NLRP10, ECHDC2, P2RX4, HDHD3, CLDND1, CCNYL1, KLK5, FOLR1, ALPP, ACTL6B, ENTPD1, HPX, SCAMP2, RAPGEF3, PPP1R15B, ZNF845, RAB6A,
WDR20, SLC39A11, PHOX2B, SYCE1, FBXO3, OSBPL9, ESRP2, SPRR3, MPP7, TRPM4, GOSR1, STS, PHLDB3, CNNM2, C1orf53, WTIP, EEFSEC, ZNF611, ANXA9, PXMP2, CISD2, PACSIN3, SLAMF7, KCTD15, SORCS2,
TOB1, FMO5, PNPLA4, TMEM14C, SLC16A4, HIC2, COQ8B, MTCH1, ERGIC2, RNASE2, MT-ND3, HSD17B8, CEACAM6, GLA, ALDOB, WHR1, TFAP2C, UST, ATP6V1B1, SREBF2, GPA33, ELANE, TEAD3, JOSD2, SDK1,
FBXL19, MEGF8, CDS1, PTPRU, CNNM3, ADCY6, SNCG, PTGES, NDUFB9, WFS1, ABCC8, ARLN, TGFBR3, HS2ST1, KBTBD7, ABCC1, ALS2CL, PPT1, MGMT, NDUFB8, TMEM40, FBXO46, YIPF1, EML2, CCDC144A,
ATP2B1, NDUFAF6, SPTBN2, TRAF4, SUSD2, FIGN, PTPN3, EML5, NAALADL2, GSTZ1, RPUSD3, EFHC1, KRT8, GARRE1, CDKN1A, BLTP1, UQCC4, GLDC, PSTPIP1, CEP57, ST3GAL6, SETD1B, PURA, COBL, TRPV4,
SYNE2, N4BP3, AFG1L, MFAP5, BCAM, EFHD1, MATN3, MYORG, RTN2, POP7, TMEM245, EPPK1, ZNF383, DEGS1, CDC23, TEAD1, ABAT, AIF1L, CLN8, VSIG10, IGHG3, IPMK, LMAN2L, BICDL2, ANO8,
ELMO3, APH1A, ZFAT, ABCC3, MOCS1, NR1H2, PRMT2, ATP11A, GRHL1, TMBIM1, DUSP28, TEFM, SPHK2, CLU, RBM41, SGSM3, RAB12, CEBPA, STIM2, P2RY2, COX7A2L, USP30, SACK1H, HINT3, SMUG1,
SERPING1, CRAMP1, PGAP3, ASB8, CAMK2G, EXOC5, PPP1R12B, TMT1A, CYB5R1, GAB2, STK16, ALOX5, ZNF419, VGLL1, RNF223, SEC24B, KLHL36, EFCAB7, KDM6A, MSANTD2, FAAH, SLC6A9, GCNT1, SLC35A3, TMCO1,
FECH, ADAT1, ADCK5, ALG14, NEBL, CLIC5, SCARA3, ACOT13, RAB11A, FAM174A, ZNF761, TMLHE, BAHCC1, FREM2, SLC35F5, PNKD, RAB25, DTNB, RAB15, ACADS, FKRP, CSNK1A1, MTHFS, SIRT7, RGS1,
IFT54, MPEG1, CORO2A, EFNA5, ACSF2, ARF6, COBLL1, XPR1, FBLN1, NECTIN4, ZNF808, ANKRD2, TRABD, SLC30A5, MMP15, FHL2, FAM20B, RETN, HTATIP2, SELENOS, RGS18, CNNM4, VWA5A, USP43, CFAP45,
MTARC2, MAGEC2, ARL5A, HGSNAT, GALNT3, PRDM11, CYP4F22, GRAMD1B, WDR24, B4GALT4, OLR1, SLC9A3, ABCD1, ZNF337, ZNF691, SFXN1, PJA1, CD55, CES1, ZBTB34, NPRL2, ADAMTSL4, FBXO22, ZNF525, PPP1R14C,
B4GALT5, ABCA12, AFF1, DNAH2, CCND3, PLBD1, SPRTN, JOSD1, DGKA

Set: RMUGS OVARY TenPx31
